Organism: Homo sapiens
Source: Harmonizome dataset HMDB Metabolites of Enzymes
Set type: metabolite
Association: protein-metabolite associations by manual literature curation
Measurement: association by literature curation

Genes (34):
CEL, APOA4, LPL, PNPLA3, PNLIP, MOGAT2, APOB, PNLIPRP2, PLB1, LIPE, P4HB, MGLL, LIPG, APOC3, PNPLA4, CPT2, MTTP, DGAT1, CD36, CPT1B, PNLIPRP1, SLC27A1, CPT1A, MOGAT1, MOGAT3,
LIPF, CETP, LIPC, LIPA, APOA5, APOA1, CES1, DGAT2, APOE

Set: TG(16:1(9Z)/20:2n6/20:1(11Z))
Link: http://www.hmdb.ca/metabolites/HMDB48790
